GO term: neurotrophin TRK receptor signaling pathway
Species: Drosophila melanogaster
Database: Gene Ontology annotations
Description: The series of molecular signals initiated by neurotrophin binding to its receptor on the surface of a target cell where the receptor possesses tyrosine kinase activity, and ending with the regulation of a downstream cellular process, e.g. transcription.
Identifier: GO:0048011
Synonyms: tropomyosin-receptor-kinase signaling
Parent terms: is a cell surface receptor protein tyrosine kinase signaling pathway; is a neurotrophin signaling pathway
Aspect: biological process
Evidence codes: IEA electronic annotation

Genes annotated directly (1):
- PRAS40 (Proline-rich Akt substrate 40 kDa): involved in, IEA
